Gene list: centromere complex assembly (GO:0034508)
Species: Caenorhabditis elegans
Database: WormEnrichr library Coexpression Predicted GO Biological Process 2018
Set type: genes predicted for the term from their co-expression with genes already linked to it

Genes (61):
- pig-1 (Maternal embryonic leucine zipper kinase)
- hel-1 (Spliceosome RNA helicase DDX39B homolog)
- act-2 (Actin-2)
- isw-1 (Chromatin-remodeling complex ATPase chain isw-1)
- scc-1 (Sister chromatid cohesion protein 1)
- cdl-1 (Histone RNA hairpin-binding protein)
- rba-1 (putative histone-binding protein rba-1)
- icp-1 (Inner centromere protein ARK-binding domain-containing protein)
- lin-65 (ML domain-containing protein;RING-type domain-containing protein;uncharacterized protein)
- T19H12.2 (Acidic leucine-rich nuclear phosphoprotein 32-related protein 2)
- rae-1 (mRNA export factor rae-1)
- mcm-4 (DNA replication licensing factor mcm-4)
- ndc-80 (Kinetochore protein ndc-80)
- nasp-2 (Tetratricopeptide SHNi-TPR domain-containing protein)
- pcn-1 (Proliferating cell nuclear antigen)
- plk-1 (Serine/threonine-protein kinase plk-1)
- kle-2 (Condensin-2 complex subunit kle-2)
- swsn-2.2 (SWI/SNF chromatin-remodeling accessory subunit 2)
- hsr-9 (Protein hsr-9)
- wdr-5.1 (WD repeat-containing protein wdr-5.1)
- crn-1 (Flap endonuclease 1)
- zen-4 (Kinesin-like protein)
- rpa-2 (Replication protein A C-terminal domain-containing protein)
- ani-1 (Anillin-like protein 1)
- cdk-1 (Cyclin-dependent kinase 1)
- rad-51 (DNA repair protein RAD51 homolog)
- pri-1 (DNA primase small subunit)
- skp-1 (mammalian SKIP (Ski interacting protein) homolog)
- mrg-1 (Mortality factor related protein 1)
- rnh-2 (Ribonuclease H2 subunit A)
- capg-2 (CAP-G condensin subunit)
- sut-6 (FHA domain-containing protein)
- lin-53 (putative histone-binding protein lin-53)
- npp-19 (Nucleoporin NUP35)
- dsh-2 (DiSHevelled related)
- rfc-3 (Replication factor C subunit 3)
- ctf-4 (WDHD1/CFT4 second beta-propeller domain-containing protein)
- tim-1 (Protein timeless homolog)
- ari-1.4 (Ariadne domain-containing protein;RBR-type E3 ubiquitin transferase)
- ergo-1 (Piwi domain-containing protein;Piwi-like protein ergo-1)
- ran-1 (GTP-binding nuclear protein ran-1)
- spt-16 (FACT complex subunit spt-16)
- cyb-1 (G2/mitotic-specific cyclin-B1)
- dscc-1 (Sister chromatid cohesion protein DCC1)
- ung-1 (Uracil-DNA glycosylase)
- fzy-1 (WD repeat-containing protein fzy-1)
- lin-54 (CRC domain-containing protein;Protein lin-54)
- lex-1 (Tat-binding homolog 7)
- rnr-1 (Ribonucleoside-diphosphate reductase large subunit)
- hcp-6 (Condensin-2 complex subunit hcp-6)
- bub-3 (Mitotic checkpoint protein bub-3)
- orc-5 (Origin recognition complex subunit 5 C-terminal domain-containing protein)
- efl-1 (E2F/DP family winged-helix DNA-binding domain-containing protein)
- rpa-1 (putative replication factor A 73 kDa subunit)
- mes-4 (Histone-lysine N-methyltransferase mes-4)
- cyk-4 (Rac GTPase-activating protein 1)
- hcf-1 (Host cell factor homolog hcf-1)
- tba-1 (Tubulin alpha chain)
- mcm-10 (Protein MCM10 homolog)
- lin-35 (Retinoblastoma-like protein homolog lin-35)
- mcm-7 (DNA replication licensing factor MCM7)
